# UBA52

Organism: Homo sapiens
Source: Enrichr library BioPlex 2017
Set type: proteins that physically interact with the named protein or belong to its complex
Resource: http://bioplex.hms.harvard.edu/

Genes (11):
- DKK3 (dickkopf Wnt signaling pathway inhibitor 3)
- EIF2B2 (eukaryotic translation initiation factor 2B subunit beta)
- GCNT1 (glucosaminyl (N-acetyl) transferase 1)
- KLK3 (kallikrein related peptidase 3)
- KLRG2 (killer cell lectin like receptor G2)
- NAA40 (N-alpha-acetyltransferase 40, NatD catalytic subunit)
- PLA2G10 (phospholipase A2 group X)
- PNPLA5 (patatin like domain 5, triacylglycerol lipase)
- SLC13A2 (solute carrier family 13 member 2)
- ST8SIA3 (ST8 alpha-N-acetyl-neuraminide alpha-2,8-sialyltransferase 3)
- ZNRF4 (zinc and ring finger 4)
